Organism: Mus musculus
Source: miEAA, miRBase Seed family mature

microRNAs (1):
- mmu-miR-7664-3p

microRNA set: CUCUUAG
